Set: semaphorin receptor binding
Species: Homo sapiens
Database: Harmonizome dataset GO Molecular Function Annotations
Description: Interacting selectively and non-covalently with semaphorin receptors. (Gene Ontology, GO_0030215)
Link: http://amigo.geneontology.org/amigo/term/GO:0030215
Set type: molecular function
Association: gene-molecular function associations from curated gene annotations
Measurement: association by literature curation

Genes (10):
PLXNB1, SEMA3A, SEMA3C, SEMA3E, SEMA4D, SEMA5A, SEMA6B, SEMA6C, SEMA6D, SH3BGRL3
